# establishment of epithelial cell apical/basal polarity

Organism: Macaca mulatta
Source: Gene Ontology annotations
Aspect: biological process
Evidence codes: IBA biological aspect of ancestor; IEA electronic annotation

The specification and formation of the apicobasal polarity of an epithelial cell.

Genes annotated directly (2):
- MYO9A (myosin IXA): involved in, IBA; IEA
- SYNE4 (spectrin repeat containing nuclear envelope family member 4): involved in, IBA; IEA

Genes annotated directly: involved in, IEA (7):
- CAMSAP3 (calmodulin regulated spectrin associated protein family member 3)
- CDC42 (cell division cycle 42)
- MSN (moesin)
- NHERF1 (NHERF family PDZ scaffold protein 1)
- OPHN1 (oligophrenin 1)
- RHOA (ras homolog family member A)
- SH3BP1 (SH3 domain binding protein 1)

Identifier: GO:0045198
Parent terms: is a polarized epithelial cell differentiation; is a establishment of apical/basal cell polarity; is a establishment or maintenance of epithelial cell apical/basal polarity; is a establishment of epithelial cell polarity
